# rhabdoid cancer

Organism: Caenorhabditis elegans
Source: Alliance of Genome Resources disease annotations
Evidence codes: IEA electronic annotation

A childhood kidney neoplasm that is located in the kidney, liver, muscle, heart, lung, soft tissues, skin and central nervous system.

Associated genes (1):
- snfc-5 (SWI/SNF Subunit INI1 DNA binding domain-containing protein): implicated via orthology, IEA based on SMARCB1 (Hsa), Snr1 (Dme) | marker via orthology, IEA based on SMARCB1 (Hsa)

Identifier: DOID:3672
Synonyms: malignant rhabdoid tumour; rhabdoid sarcoma; rhabdoid tumor; rhabdoid tumors
Parent terms: is a childhood kidney cancer; is a Complex and Mixed Neoplasms
Child terms with annotated genes: atypical teratoid rhabdoid tumor (1)
